# histone H4K20me3 reader activity

Organism: Homo sapiens
Source: Gene Ontology annotations
Aspect: molecular function
Evidence codes: IEA electronic annotation

A histone reader that recognizes a histone H4 trimethylated at lysine 20.

Genes annotated directly (1):
- PWP1 (PWP1 homolog, endonuclein): enables, IEA

Identifier: GO:1990889
Parent terms: is a histone H4 reader activity
